Organism: Mus musculus
Source: miEAA, miRWalk Pathways mature

microRNAs (21):
mmu-miR-124-3p, mmu-miR-125b-5p, mmu-miR-136-5p, mmu-miR-149-5p, mmu-miR-15a-5p, mmu-miR-17-5p, mmu-miR-181a-5p, mmu-miR-19b-3p, mmu-miR-223-3p, mmu-miR-24-3p, mmu-miR-26a-5p, mmu-miR-301b-3p, mmu-miR-30e-5p, mmu-miR-324-3p, mmu-miR-340-5p, mmu-miR-34b-5p, mmu-miR-362-5p, mmu-miR-541-5p, mmu-miR-758-3p, mmu-miR-7b-5p, mmu-miR-9-5p

microRNA set: mmu00310 Lysine degradation
